Organism: Rattus norvegicus
Source: Alliance of Genome Resources disease annotations
Evidence codes: IEA electronic annotation

Associated genes (1):
- Lrp5 (LDL receptor related protein 5): implicated via orthology, IEA based on LRP5 (Hsa)

Disease: Worth syndrome
A hyperostosis that has material basis in a mutation in the LRP5 gene which results in increased bone density and bony structures located in palate.
Identifier: DOID:0080037
Synonyms: autosomal dominant endosteal hyperostosis; autosomal dominant osteosclerosis; autosomal dominant osteosclerosis, Worth type; autosomal dominant osteosclerosis, Worth type with torus palatinus; benign form of Worth hyperostosis corticalis generalisata with torus platinus; benign hyperostosis corticalis generalisata
Parent terms: is a autosomal dominant disease; is a osteopetrosis; is a hyperostosis; is a syndrome; is a osteosclerosis; is a Craniofacial Abnormalities
